Organism: Homo sapiens
Source: Alliance of Genome Resources disease annotations
Evidence codes: IAGP association of genotype and phenotype; IEA electronic annotation

Associated genes (2):
- GNAS (GNAS complex locus): implicated, IAGP PMID:11600516; IAGP PMID:11095461; IAGP | implicated via orthology, IEA based on Gnas (Mmu), gnas (Dre)
- PTHLH (parathyroid hormone like hormone): implicated via orthology, IEA based on Pthlh (Mmu)

Disease: pseudohypoparathyroidism type 1A
A pseudohypoparathyroidism that characterized by shortening and widening of long bones located in the hand or located in the foot along with short stature, obesity, rounded face, and lack of responsiveness to parathyroid hormone that has material basis in a mutation resulting in loss of function of the Gs-alpha isoform of the GNAS gene on the maternal allele. This results in expression of the Gs-alpha protein only from the paternal allele.
Identifier: DOID:0080053
Synonyms: Albright's hereditary osteodystrophy; Albright hereditary osteodystrophy; Albright hereditary osteodystrophy with multiple hormone resistance; PHP1A; PHP IA; pseudohypoparathyroidism 1A
Parent terms: is a pseudohypoparathyroidism
